Relations of Homo sapiens H2BC12L in curated interaction databases, through Pathway Commons

H2BC12L interacts with ADARB1 (BioGRID) [PMID 32433965]; ADGRF5 (IntAct/BioGRID) [PMID 30021884]; ARHGAP24 (BioGRID) [PMID 36168627]; AXL (IntAct/BioGRID) [PMID 30021884]; BDNF (IntAct/BioGRID) [PMID 30021884]; BTF3 (BioGRID) [PMID 33644029]; C1D (IntAct/BioGRID) [PMID 30021884]; CBX8 (BioGRID) [PMID 26496610]; CDCA2 (IntAct/BioGRID) [PMID 30021884]; CDH19 (IntAct/BioGRID) [PMID 30021884]; CEP170P1 (BioGRID) [PMID 26496610]; CEP290 (IntAct/BioGRID) [PMID 30021884]; CHD2 (IntAct/BioGRID) [PMID 30021884]; CHMP1B (IntAct/BioGRID) [PMID 30021884]; CHMP4C (BioGRID) [PMID 31586073]; CIT (BioGRID) [PMID 31586073]; CLCA2 (IntAct/BioGRID) [PMID 30021884]; COX4I2 (IntAct/BioGRID) [PMID 30021884]; CROT (IntAct/BioGRID) [PMID 30021884]; DLGAP4 (IntAct/BioGRID) [PMID 30021884]; DNAH1 (IntAct/BioGRID) [PMID 30021884]; DOK2 (IntAct/BioGRID) [PMID 31980649]; ELK4 (IntAct/BioGRID) [PMID 31980649]; ESR2 (IntAct) [PMID 21182203]; ESYT3 (IntAct/BioGRID) [PMID 30021884].
H2BC12L interacts with FAIM (IntAct/BioGRID) [PMID 30021884]; FANCD2 (BioGRID) [PMID 31180492]; FERMT3 (IntAct/BioGRID) [PMID 30021884]; FN1 (IntAct) [PMID 19738201]; GRB2 (IntAct/BioGRID) [PMID 31980649]; H2AC12 (IntAct/BioGRID) [PMID 30021884]; H2AC4 (IntAct/BioGRID) [PMID 30021884]; H2AC8 (IntAct/BioGRID) [PMID 30021884]; H2AX (IntAct/BioGRID) [PMID 30021884]; H2AZ1 (IntAct/BioGRID) [PMID 30021884]; H2AZ2 (IntAct/BioGRID) [PMID 30021884]; H3-4 (IntAct/BioGRID) [PMID 30021884]; H3-7 (BioGRID) [PMID 30021884]; H3C13 (IntAct) [PMID 30021884]; H3C14 (IntAct) [PMID 30021884]; H3C15 (IntAct) [PMID 30021884]; H4C1 (IntAct/BioGRID) [PMID 30021884]; H4C11 (IntAct/BioGRID) [PMID 30021884]; H4C12 (IntAct/BioGRID) [PMID 30021884]; H4C13 (IntAct/BioGRID) [PMID 30021884]; H4C14 (IntAct/BioGRID) [PMID 30021884]; H4C15 (IntAct/BioGRID) [PMID 30021884]; H4C16 (IntAct/BioGRID) [PMID 30021884]; H4C2 (IntAct/BioGRID) [PMID 30021884]; H4C3 (IntAct/BioGRID) [PMID 30021884].
H2BC12L interacts with H4C4 (IntAct/BioGRID) [PMID 30021884]; H4C5 (IntAct/BioGRID) [PMID 30021884]; H4C6 (IntAct/BioGRID) [PMID 30021884]; H4C8 (IntAct/BioGRID) [PMID 30021884]; H4C9 (IntAct/BioGRID) [PMID 30021884]; HAPSTR1 (BioGRID) [PMID 33660365]; HEXIM1 (BioGRID) [PMID 29845934]; HIRIP3 (IntAct/BioGRID) [PMID 30021884]; HMGA1 (IntAct/BioGRID) [PMID 30021884]; HMGN1 (IntAct/BioGRID) [PMID 30021884]; HMGN2 (IntAct/BioGRID) [PMID 30021884]; HMGN3 (IntAct/BioGRID) [PMID 30021884]; HNRNPD (BioGRID) [PMID 26318153]; IHO1 (IntAct/BioGRID) [PMID 30021884]; IYD (IntAct/BioGRID) [PMID 30021884]; KIF11 (BioGRID) [PMID 26496610]; KIF14 (BioGRID) [PMID 31586073]; KIF20A (BioGRID) [PMID 31586073]; KIF22 (IntAct/BioGRID) [PMID 30021884]; LARP7 (BioGRID) [PMID 29845934]; MACROH2A1 (IntAct/BioGRID) [PMID 30021884]; MAP1B (BioGRID) [PMID 35777956]; MAPK7 (IntAct/BioGRID) [PMID 31980649]; MCM2 (BioGRID) [PMID 25963833]; MCM5 (BioGRID) [PMID 25963833].
H2BC12L interacts with MEPCE (BioGRID) [PMID 29845934]; MIER1 (IntAct/BioGRID) [PMID 30021884]; MLLT6 (IntAct/BioGRID) [PMID 30021884]; MORN1 (IntAct/BioGRID) [PMID 30021884]; MRPL16 (IntAct/BioGRID) [PMID 30021884]; MTG1 (IntAct/BioGRID) [PMID 30021884]; MVP (IntAct/BioGRID) [PMID 30021884]; MYC (BioGRID) [PMID 29467282]; OVCH1 (IntAct/BioGRID) [PMID 30021884]; PAN2 (BioGRID) [PMID 23398456]; PDCD4 (IntAct/BioGRID) [PMID 30021884]; PINK1 (BioGRID) [PMID 31300519]; PLA2G4F (IntAct/BioGRID) [PMID 30021884]; PLAGL2 (IntAct/BioGRID) [PMID 30021884]; PRC1 (BioGRID) [PMID 31586073]; PRKCB (IntAct/BioGRID) [PMID 31980649]; PRKCD (BioGRID) [PMID 26496610]; PRPF8 (IntAct/BioGRID) [PMID 30021884]; PSMD14 (BioGRID) [PMID 30745168]; PWWP2A (IntAct/BioGRID) [PMID 30021884]; RAB11FIP5 (IntAct/BioGRID) [PMID 30021884]; REST (BioGRID) [PMID 27976729]; RGS2 (IntAct/BioGRID) [PMID 30021884]; RGS6 (IntAct/BioGRID) [PMID 30021884]; RIOK1 (BioGRID) [PMID 21081503].
H2BC12L interacts with RPL23A (IntAct/BioGRID) [PMID 30021884]; RPS27A (BioGRID) [PMID 30021884]; RUBCN (IntAct/BioGRID) [PMID 30021884]; SHOC2 (IntAct/BioGRID) [PMID 30021884]; SLFN11 (BioGRID) [PMID 33536335]; SPON2 (IntAct/BioGRID) [PMID 30021884]; SPRTN (BioGRID) [PMID 23254330]; STX16 (IntAct/BioGRID) [PMID 30021884]; SYTL4 (IntAct/BioGRID) [PMID 30021884]; TEP1 (IntAct/BioGRID) [PMID 30021884]; TMEM82 (IntAct/BioGRID) [PMID 30021884]; TRIM67 (BioGRID) [PMID 36215168]; TTN (IntAct/BioGRID) [PMID 30021884]; UBA52 (IntAct/BioGRID) [PMID 30021884]; UBB (BioGRID) [PMID 30021884]; UBC (BioGRID) [PMID 30021884]; USF3 (IntAct/BioGRID) [PMID 30021884]; YY1 (IntAct/BioGRID) [PMID 30021884]; ZNF653 (IntAct/BioGRID) [PMID 30021884]; ZRANB1 (BioGRID) [PMID 35944360].